Organism: Danio rerio
Source: Alliance of Genome Resources disease annotations
Evidence codes: IEA electronic annotation

Associated genes (1):
- odc1 (ornithine decarboxylase 1): implicated via orthology, IEA based on Odc1 (Mmu)

Disease: atrichia with papular lesions
An alopecia characterized by irreversible hair loss during the neonatal period on all hear-bearing areas of the body followed by development of papular lesions all over the body that has material basis in mutations in the HR gene on chromosome 8p21.3.
Identifier: DOID:0060689
Synonyms: APL; papular atrichia
Parent terms: is a autosomal recessive disease; is a vesiculobullous skin disease; is a alopecia
